# regulation of eating behavior (GO:1903998)

Organism: Caenorhabditis elegans
Source: WormEnrichr library GO Biological Process 2018
Set type: genes annotated to a Gene Ontology biological process

Genes (47):
- act-5 (Actin)
- avr-14 (Ig-like domain-containing protein;Neurotransmitter-gated ion-channel ligand-binding domain-containing protein)
- avr-15 (Ig-like domain-containing protein;Neurotransmitter-gated ion-channel transmembrane domain-containing protein)
- cca-1 (Voltage-dependent T-type calcium channel subunit alpha)
- cyp-33E2 (CYtochrome P450 family)
- daf-1 (Cell surface receptor daf-1)
- daf-12 (Nuclear hormone receptor HR3;Nuclear hormone receptor family member daf-12)
- daf-2 (Insulin-like receptor subunit beta;Protein kinase domain-containing protein;receptor protein-tyrosine kinase)
- daf-3 (Smad protein daf-3)
- daf-4 (Cell surface receptor daf-4;Serine/threonine-protein kinase receptor;receptor protein serine/threonine kinase)
- daf-7 (Dauer larva development regulatory growth factor daf-7)
- eat-16 (RGS domain-containing protein;Regulator of G-protein signaling 7)
- eat-18 (uncharacterized protein)
- eat-2 (Neuronal acetylcholine receptor subunit eat-2)
- eat-4 (Major facilitator superfamily (MFS) profile domain-containing protein;putative vesicular glutamate transporter eat-4)
- egl-19 (Voltage-dependent L-type calcium channel subunit alpha)
- egl-21 (Carboxypeptidase E)
- egl-3 (Neuroendocrine convertase 2)
- egl-30 (Guanine nucleotide-binding protein subunit alpha)
- egl-4 (cGMP-dependent protein kinase;cGMP-dependent protein kinase egl-4)
- egl-8 (1-phosphatidylinositol 4,5-bisphosphate phosphodiesterase;1-phosphatidylinositol 4,5-bisphosphate phosphodiesterase beta egl-8;Phosphoinositide phospholipase C)
- flp-3 (TPLGTMRF-amide)
- gar-3 (Muscarinic acetylcholine receptor gar-3)
- goa-1 (Guanine nucleotide-binding protein G(o) subunit alpha)
- gon-14 (HAT C-terminal dimerization domain-containing protein)
- gpb-2 (Guanine nucleotide-binding protein subunit beta-2)
- hlb-1 (Liprin-beta homolog)
- itr-1 (Inositol 1,4,5-trisphosphate receptor itr-1)
- kin-18 (Serine/threonine-protein kinase SULU)
- mlc-2 (Myosin regulatory light chain 2)
- nfi-1 (Nuclear factor I family protein)
- nhx-2 (Na(+)/H(+) exchanger protein 2)
- phb-1 (Mitochondrial prohibitin complex protein 1)
- phb-2 (Mitochondrial prohibitin complex protein 2)
- rab-3 (Ras-related protein Rab-3)
- snb-1 (Synaptobrevin-1)
- snt-1 (C2 domain-containing protein;Synaptotagmin-1)
- tax-2 (Cyclic nucleotide-binding domain-containing protein)
- tph-1 (Biopterin-dependent aromatic amino acid hydroxylase family profile domain-containing protein)
- unc-10 (Rab-3-interacting molecule unc-10)
- unc-119 (Protein unc-119)
- unc-13 (Phorbol ester/diacylglycerol-binding protein unc-13;Protein kinase C)
- unc-17 (Vesicular acetylcholine transporter unc-17)
- unc-29 (Acetylcholine receptor subunit beta-type unc-29)
- unc-31 (Calcium-dependent secretion activator)
- unc-7 (Innexin;Innexin unc-7)
- zmp-2 (Matrix metalloproteinase-B)
